# PID_AURORA_A_PATHWAY

Organism: Rattus norvegicus
Source: MSigDB C2, Enrichment Map gene sets
Note: members projected from human orthologs

Genes (30):
- Ckap5 (cytoskeleton associated protein 5)
- Ajuba (ajuba LIM protein)
- Tacc3 (transforming, acidic coiled-coil containing protein 3)
- Gsk3b (glycogen synthase kinase 3 beta)
- Cenpa (centromere protein A)
- Pak1 (p21 (RAC1) activated kinase 1)
- Oaz1 (ornithine decarboxylase antizyme 1)
- Ppp2r5d (protein phosphatase 2, regulatory subunit B', delta)
- Akt1 (AKT serine/threonine kinase 1)
- Fzr1 (fizzy and cell division cycle 20 related 1)
- Ran (RAN, member RAS oncogene family)
- Ndel1 (nudE neurodevelopment protein 1-like 1)
- Tp53 (tumor protein p53)
- Brca1 (BRCA1, DNA repair associated)
- Mdm2 (MDM2 proto-oncogene)
- Prkaca (protein kinase cAMP-activated catalytic subunit alpha)
- Gadd45a (growth arrest and DNA-damage-inducible, alpha)
- Arhgef7 (Rho guanine nucleotide exchange factor 7)
- Cpeb1 (cytoplasmic polyadenylation element binding protein 1)
- Nfkbia (NFKB inhibitor alpha)
- Git1 (GIT ArfGAP 1)
- Tdrd7 (tudor domain containing 7)
- Tacc1 (transforming, acidic coiled-coil containing protein 1)
- Aurkaip1 (aurora kinase A interacting protein 1)
- Cdc25b (cell division cycle 25B)
- Aurka (aurora kinase A)
- Tpx2 (TPX2, microtubule nucleation factor)
- Aurkb (aurora kinase B)
- Dlgap5 (DLG associated protein 5)
- Rasa1 (RAS p21 protein activator 1)
